# SMAD2 (SMAD family member 2) (part 2 of 4)

Organism: Homo sapiens
Source: TFLink, small- and large-scale evidence

Targets, continued:
EFS, EFTUD2, EGF, EGFLAM, EGFR, EGLN2, EGLN3, EGR1, EGR2, EGR3, EGR4, EHBP1, EHBP1L1, EHD1, EHD2, EHD3, EHD4, EHF, EHHADH, EHMT1, EHMT2, EI24, EID1, EID2B, EIF1,
EIF1AD, EIF1AX, EIF1B, EIF2A, EIF2AK1, EIF2AK2, EIF2AK3, EIF2AK4, EIF2B1, EIF2B2, EIF2B3, EIF2B4, EIF2B5, EIF2D, EIF2S1, EIF2S2, EIF2S3, EIF3A, EIF3B, EIF3D, EIF3E, EIF3F, EIF3G, EIF3H, EIF3I,
EIF3J, EIF3K, EIF3L, EIF3M, EIF4A1, EIF4A2, EIF4A3, EIF4B, EIF4E, EIF4E1B, EIF4E2, EIF4E3, EIF4EBP1, EIF4EBP2, EIF4EBP3, EIF4ENIF1, EIF4G1, EIF4G2, EIF4G3, EIF4H, EIF5, EIF5A, EIF5A2, EIF5B, EIF6,
EIPR1, ELAC1, ELAC2, ELAPOR1, ELAPOR2, ELAVL1, ELAVL2, ELAVL3, ELAVL4, ELF1, ELF2, ELF3, ELF4, ELF5, ELFN2, ELK1, ELK3, ELK4, ELL, ELL2, ELL3, ELMO1, ELMO2, ELMO3, ELMOD1,
ELMOD2, ELMOD3, ELN, ELOA, ELOB, ELOC, ELOF1, ELOVL1, ELOVL2, ELOVL3, ELOVL4, ELOVL5, ELOVL6, ELOVL7, ELP1, ELP2, ELP3, ELP4, ELP5, ELP6, EMB, EMC1, EMC10, EMC2, EMC3,
EMC4, EMC6, EMC7, EMC8, EMC9, EMD, EME1, EME2, EMG1, EMILIN1, EMILIN2, EMILIN3, EML1, EML2, EML3, EML4, EML5, EML6, EMP1, EMP2, EMP3, EMSY, EMX1, EMX2, EN1,
EN2, ENAH, ENC1, ENDOD1, ENDOG, ENDOV, ENG, ENGASE, ENHO, ENKD1, ENKUR, ENO1, ENO2, ENO3, ENO4, ENOPH1, ENOSF1, ENOX1, ENOX2, ENPP1, ENPP2, ENPP3, ENPP4, ENPP5, ENSA,
ENTPD2, ENTPD3, ENTPD4, ENTPD5, ENTPD6, ENTPD7, ENTR1, ENTREP2, ENTREP3, ENY2, EOGT, EOLA1, EOLA2, EOMES, EP300, EP400, EP400P1, EPAS1, EPB41, EPB41L1, EPB41L2, EPB41L3, EPB41L4A, EPB41L4B, EPB41L5,
EPC1, EPC2, EPCAM, EPDR1, EPG5, EPHA1, EPHA2, EPHA3, EPHA4, EPHA5, EPHA6, EPHA7, EPHB1, EPHB2, EPHB3, EPHB4, EPHB6, EPHX1, EPHX2, EPHX3, EPM2A, EPM2AIP1, EPN1, EPN2, EPN3,
EPOR, EPPK1, EPRS1, EPS15, EPS15L1, EPS8, EPS8L1, EPS8L2, EPSTI1, ERAL1, ERAP1, ERAP2, ERBB2, ERBB3, ERBB4, ERBIN, ERC1, ERC2, ERCC1, ERCC2, ERCC3, ERCC4, ERCC5, ERCC6, ERCC6L,
ERCC6L2, ERCC8, EREG, ERF, ERG, ERG28, ERGIC1, ERGIC2, ERGIC3, ERH, ERI1, ERI2, ERI3, ERICH1, ERICH5, ERICH6, ERLEC1, ERLIN1, ERLIN2, ERLN, ERMAP, ERMARD, ERMN, ERMP1, ERN1,
ERN2, ERO1A, ERO1B, ERP27, ERP29, ERP44, ERRFI1, ERV3-1, ERVK3-1, ERVMER34-1, ERVV-2, ESAM, ESCO1, ESCO2, ESD, ESF1, ESPL1, ESPN, ESPNL, ESR1, ESR2, ESRP1, ESRP2, ESRRA, ESRRB,
ESRRG, ESS2, ESX1, ESYT1, ESYT2, ESYT3, ETAA1, ETF1, ETFA, ETFB, ETFBKMT, ETFDH, ETFRF1, ETHE1, ETNK1, ETNK2, ETNPPL, ETS1, ETS2, ETV1, ETV2, ETV3, ETV4, ETV5, ETV6,
ETV7, EVA1A, EVA1C, EVC, EVC2, EVI5, EVI5L, EVL, EVPL, EVPLL, EVX1, EWSR1, EXD1, EXD2, EXD3, EXO1, EXO5, EXOC1, EXOC1L, EXOC2, EXOC3, EXOC3L4, EXOC4, EXOC5, EXOC6,
EXOC6B, EXOC7, EXOC8, EXOG, EXOSC1, EXOSC10, EXOSC2, EXOSC3, EXOSC4, EXOSC5, EXOSC6, EXOSC7, EXOSC8, EXOSC9, EXPH5, EXT1, EXT2, EXTL1, EXTL2, EXTL3, EYA1, EYA2, EYA3, EYA4, EYS,
EZH1, EZH2, EZR, F11R, F12, F13A1, F2, F2R, F2RL1, F3, F7, F8, FA2H, FAABTP, FAAH, FAAP100, FAAP20, FAAP24, FABP3, FABP5, FADD, FADS1, FADS2, FADS3, FADS6,
FAF1, FAF2, FAH, FAHD1, FAHD2A, FAHD2B, FAIM, FAM107A, FAM107B, FAM110A, FAM110B, FAM110C, FAM110D, FAM111A, FAM111B, FAM114A1, FAM114A2, FAM117A, FAM117B, FAM120A, FAM120A2P, FAM120AOS, FAM120B, FAM120C, FAM124A,
FAM131A, FAM131B, FAM131C, FAM133A, FAM133B, FAM135A, FAM135B, FAM13A, FAM13B, FAM13C, FAM149A, FAM149B1, FAM151B, FAM156A, FAM161A, FAM161B, FAM162A, FAM162B, FAM167A, FAM168A, FAM168B, FAM169A, FAM171A1, FAM171A2, FAM171B,
FAM174A, FAM174B, FAM174C, FAM177A1, FAM178B, FAM181B, FAM182B, FAM184A, FAM184B, FAM185A, FAM187A, FAM193A, FAM193B, FAM199X, FAM204A, FAM20A, FAM20C, FAM216A, FAM217B, FAM218A, FAM219A, FAM219B, FAM220A, FAM221A, FAM221B,
FAM222A, FAM222B, FAM227A, FAM227B, FAM228A, FAM228B, FAM229A, FAM229B, FAM234A, FAM234B, FAM240C, FAM241A, FAM241B, FAM24B, FAM32A, FAM3A, FAM3C, FAM43A, FAM43B, FAM47E, FAM50A, FAM50B, FAM53A, FAM53B, FAM53C,
FAM76A, FAM76B, FAM78B, FAM81A, FAM86C1P, FAM89A, FAM89B, FAM8A1, FAM91A1, FAM9B, FAN1, FANCA, FANCB, FANCC, FANCD2, FANCE, FANCG, FANCI, FANCL, FANCM, FANK1, FAP, FAR1, FAR2, FARP1,
FARP2, FARS2, FARSA, FARSB, FAS, FASLG, FASN, FASTK, FASTKD1, FASTKD2, FASTKD3, FASTKD4, FASTKD5, FAT1, FAT3, FAU, FAXC, FAXDC2, FBF1, FBH1, FBL, FBLIM1, FBLN1, FBLN2, FBLN5,
FBLN7, FBN1, FBN2, FBN3, FBP1, FBRS, FBRSL1, FBXL12, FBXL13, FBXL14, FBXL16, FBXL17, FBXL18, FBXL19, FBXL2, FBXL20, FBXL3, FBXL4, FBXL5, FBXL6, FBXL7, FBXL8, FBXL9P, FBXO10, FBXO11,
FBXO15, FBXO16, FBXO17, FBXO2, FBXO21, FBXO22, FBXO24, FBXO25, FBXO27, FBXO28, FBXO3, FBXO30, FBXO31, FBXO32, FBXO33, FBXO34, FBXO36, FBXO38, FBXO4, FBXO41, FBXO42, FBXO43, FBXO45, FBXO46, FBXO47,
FBXO48, FBXO5, FBXO6, FBXO7, FBXO8, FBXO9, FBXW11, FBXW2, FBXW4, FBXW5, FBXW7, FBXW8, FBXW9, FCF1, FCGRT, FCHO1, FCHO2, FCHSD1, FCHSD2, FCSK, FDFT1, FDPS, FDX1, FDX2, FDXACB1,
FDXR, FECH, FEM1A, FEM1B, FEM1C, FEN1, FER, FERD3L, FERMT1, FERMT2, FERRY3, FEZ1, FEZ2, FEZF1, FEZF2, FFAR2, FFAR4, FGD1, FGD3, FGD4, FGD6, FGF1, FGF10, FGF11, FGF12,
FGF13, FGF14, FGF16, FGF17, FGF18, FGF19, FGF2, FGF20, FGF22, FGF5, FGF8, FGF9, FGFBP3, FGFR1, FGFR1OP2, FGFR2, FGFR3, FGFR4, FGFRL1, FGGY, FH, FHAD1, FHDC1, FHIP1A, FHIP1B,
FHIP2A, FHIP2B, FHIT, FHL2, FHL3, FHOD1, FHOD3, FIBCD1, FIBP, FICD, FIG4, FIGLA, FIGN, FIGNL1, FILIP1, FILIP1L, FIP1L1, FIRRM, FIS1, FITM2, FIZ1, FJX1, FKBP10, FKBP11, FKBP14,
FKBP15, FKBP1A, FKBP1B, FKBP2, FKBP3, FKBP4, FKBP5, FKBP7, FKBP8, FKBP9, FKBPL, FKRP, FKSG59, FKTN, FLAD1, FLCN, FLI1, FLII, FLNA, FLNB, FLOT1, FLOT2, FLRT2, FLRT3, FLT1,
FLT3, FLT3LG, FLT4, FLVCR1, FLVCR2, FLYWCH1, FLYWCH2, FMC1, FMN1, FMN2, FMNL1, FMNL2, FMNL3, FMO4, FMO5, FMR1, FN1, FN3K, FN3KRP, FNBP1, FNBP1L, FNBP4, FNDC1, FNDC11, FNDC3A,
FNDC3B, FNDC5, FNIP1, FNIP2, FNTA, FNTB, FOCAD, FOLR1, FOS, FOSB, FOSL1, FOSL2, FOXA1, FOXA2, FOXA3, FOXB1, FOXB2, FOXC1, FOXC2, FOXD1, FOXD3, FOXE1, FOXF1, FOXF2, FOXG1,
FOXH1, FOXI2, FOXI3, FOXJ1, FOXJ2, FOXJ3, FOXK1, FOXK2, FOXL1, FOXL2NB, FOXM1, FOXN2, FOXN3, FOXN4, FOXO1, FOXO3, FOXO4, FOXP1, FOXP2, FOXP4, FOXRED1, FOXRED2, FOXS1, FPGS, FPGT,
FRA10AC1, FRAS1, FRAT1, FRAT2, FREM2, FRG1, FRMD3, FRMD4A, FRMD4B, FRMD5, FRMD6, FRMD8, FRMPD1, FRMPD2, FRRS1, FRS2, FRS3, FRY, FRYL, FRZB, FSAF1, FSBP, FSCN1, FSCN2, FSCN3,
FSD1L, FSHR, FSIP1, FSIP2, FST, FSTL1, FSTL3, FSTL5, FTCD, FTCDNL1, FTH1, FTL, FTO, FTSJ1, FTSJ3, FUBP1, FUBP3, FUCA1, FUCA2, FUNDC1, FUNDC2, FUOM, FURIN, FUS, FUT2,
FUT4, FUT8, FUZ, FXN, FXR1, FXR2, FXYD2, FXYD3, FXYD5, FXYD6, FXYD7, FYB2, FYCO1, FYN, FYRD1, FYTTD1, FZD1, FZD10, FZD2, FZD3, FZD4, FZD5, FZD6, FZD7, FZD8,
FZD9, FZR1, G0S2, G2E3, G3BP1, G3BP2, G6PC3, G6PD, GAA, GAB1, GAB2, GABARAP, GABARAPL1, GABARAPL2, GABBR1, GABBR2, GABPA, GABPB1, GABPB2, GABRA2, GABRA5, GABRA6, GABRB1, GABRB2, GABRB3,
GABRE, GABRG3, GABRP, GABRQ, GAD1, GAD2, GADD45A, GADD45B, GADD45G, GADD45GIP1, GADL1, GAK, GAL3ST1, GAL3ST4, GALC, GALE, GALK1, GALK2, GALM, GALNS, GALNT1, GALNT10, GALNT11, GALNT12, GALNT13,
GALNT14, GALNT16, GALNT17, GALNT18, GALNT2, GALNT3, GALNT4, GALNT6, GALNT7, GALNT8, GALNT9, GALNTL5, GALNTL6, GALR2, GALT, GAMT, GAN, GANAB, GANC, GAP43, GAPDH, GAPVD1, GAR1, GAREM1, GAREM2,
GARIN5A, GARNL3, GARRE1, GARS1, GART, GAS1, GAS2, GAS2L1, GAS2L3, GAS6, GAS7, GASK1A, GATA2, GATA3, GATA4, GATA5, GATA6, GATAD1, GATAD2A, GATAD2B, GATB, GATC, GATD1, GATM, GBA1,
GBA2, GBE1, GBF1, GBGT1, GBP5, GBX1, GBX2, GCA, GCAT, GCC1, GCC2, GCDH, GCFC2, GCGR, GCH1, GCHFR, GCLC, GCLM, GCM2, GCN1, GCNT1, GCNT2, GCSH, GDAP1, GDAP1L1,
GDAP2, GDE1, GDF1, GDF10, GDF11, GDF15, GDF3, GDF5, GDF9, GDI1, GDI2, GDNF, GDPD1, GDPD3, GDPD5, GDPGP1, GEM, GEMIN2, GEMIN4, GEMIN5, GEMIN6, GEMIN7, GEMIN8, GEN1, GET1,
GET3, GET4, GFAP, GFER, GFI1, GFI1B, GFM1, GFM2, GFOD1, GFOD2, GFPT1, GFPT2, GFRA1, GFRA2, GFRA3, GFUS, GFY, GGA1, GGA2, GGA3, GGACT, GGCT, GGCX, GGH, GGN,
GGNBP2, GGPS1, GGT1, GGT6, GGT7, GHDC, GHR, GHRH, GHRHR, GID4, GID8, GIGYF2, GIMAP5, GIN1, GINM1, GINS1, GINS2, GINS3, GINS4, GIPC1, GIPC2, GIPR, GIT1, GIT2, GJA1,
GJA4, GJB2, GJB3, GJB6, GJC1, GJC2, GJC3, GJD2, GJD3, GJD4, GK, GK5, GKAP1, GLA, GLB1, GLB1L, GLB1L2, GLB1L3, GLCCI1, GLCE, GLDC, GLE1, GLG1, GLI1, GLI2,
GLI3, GLI4, GLIPR1, GLIPR1L1, GLIPR1L2, GLIPR2, GLIS1, GLIS2, GLIS3, GLMN, GLMP, GLO1, GLOD4, GLOD5, GLRA1, GLRA3, GLRB, GLRX, GLRX2, GLRX3, GLRX5, GLS, GLS2, GLT8D1, GLT8D2,
GLTP, GLUD1, GLUL, GLYATL1, GLYCTK, GLYR1, GM2A, GMCL1, GMDS, GMEB1, GMEB2, GMFB, GMFG, GMIP, GMNC, GMNN, GMPPA, GMPPB, GMPR, GMPR2, GMPS, GNA11, GNA12, GNA13, GNA14,
GNAI1, GNAI2, GNAI3, GNAL, GNAO1, GNAQ, GNAS, GNAT1, GNAT2, GNAZ, GNB1, GNB1L, GNB2, GNB4, GNB5, GNE, GNG10, GNG12, GNG2, GNG3, GNG4, GNG5, GNG7, GNG8, GNGT1,
GNGT2, GNL1, GNL2, GNL3, GNL3L, GNMT, GNPAT, GNPDA1, GNPDA2, GNPNAT1, GNPTAB, GNPTG, GNS, GOLGA1, GOLGA2, GOLGA3, GOLGA4, GOLGA5, GOLGA7, GOLGA7B, GOLGA8A, GOLGA8B, GOLGB1, GOLIM4, GOLM1,
GOLM2, GOLPH3, GOLPH3L, GOLT1A, GOLT1B, GON4L, GON7, GOPC, GORAB, GORASP1, GORASP2, GOSR1, GOSR2, GOT1, GOT2, GP2, GPA33, GPAA1, GPALPP1, GPAM, GPANK1, GPAT3, GPAT4, GPATCH11, GPATCH2,
GPATCH2L, GPATCH3, GPATCH4, GPATCH8, GPBP1, GPBP1L1, GPC1, GPC2, GPC3, GPC4, GPC5, GPC6, GPCPD1, GPD1, GPD1L, GPD2, GPHA2, GPHB5, GPHN, GPHRA, GPHRB, GPI, GPKOW, GPLD1, GPM6A,
GPM6B, GPN1, GPN2, GPN3, GPNMB, GPR107, GPR108, GPR12, GPR135, GPR137, GPR137C, GPR139, GPR143, GPR146, GPR148, GPR155, GPR156, GPR158, GPR160, GPR161, GPR162, GPR176, GPR180, GPR183, GPR19,
GPR21, GPR27, GPR37, GPR37L1, GPR39, GPR50, GPR55, GPR6, GPR63, GPR75, GPR78, GPR83, GPR85, GPRASP1, GPRASP2, GPRASP3, GPRC5A, GPRC5B, GPRC5C, GPRIN1, GPRIN2, GPRIN3, GPS1, GPS2, GPSM1,
GPSM2, GPSM3, GPT2, GPX1, GPX3, GPX4, GPX8, GRAMD1A, GRAMD1B, GRAMD1C, GRAMD2A, GRAMD2B, GRAMD4, GRAP2, GRB10, GRB14, GRB2, GRB7, GREB1, GREB1L, GREM1, GREM2, GREP1, GRHL1, GRHL2,
GRHL3, GRHPR, GRIA1, GRIA2, GRID1, GRID2, GRID2IP, GRIFIN, GRIK1, GRIK3, GRIK4, GRIN2A, GRIN2B, GRIN2C, GRIN2D, GRINA, GRIP1, GRIPAP1, GRK2, GRK3, GRK4, GRK5, GRK6, GRM1, GRM2,
GRM3, GRM7, GRM8, GRN, GRPEL1, GRPEL2, GRPR, GRSF1, GRTP1, GRWD1, GSAP, GSC, GSDMA, GSDMD, GSDME, GSE1, GSG1L, GSK3A, GSK3B, GSKIP, GSN, GSPT1, GSPT2, GSR, GSS,
GSTA4, GSTCD, GSTK1, GSTM2, GSTM3, GSTM4, GSTO1, GSTO2, GSTP1, GSTZ1, GTF2A1, GTF2A2, GTF2B, GTF2E1, GTF2E2, GTF2F1, GTF2F2, GTF2H1, GTF2H3, GTF2H4, GTF2H5, GTF2I, GTF2IRD1, GTF2IRD2B, GTF3A,
GTF3C1, GTF3C2, GTF3C3, GTF3C4, GTF3C5, GTF3C6, GTPBP1, GTPBP10, GTPBP2, GTPBP3, GTPBP4, GTPBP6, GTPBP8, GTSE1, GUCA2A, GUCD1, GUCY1A1, GUCY1A2, GUCY1B1, GUF1, GUK1, GULP1, GUSB, GVQW3, GXYLT1,
GXYLT2, GYG1, GYG2, GYPB, GYS1, GZF1, GZMH, GZMK, GZMM, H1-10, H1-2, H1-3, H1-4, H1-5, H2AC11, H2AC12, H2AC14, H2AC18, H2AC20, H2AC21, H2AC25, H2AC4, H2AC6, H2AC7, H2AJ,
H2AX, H2AZ1, H2AZ2, H2BC11, H2BC12, H2BC13, H2BC14, H2BC15, H2BC17, H2BC18, H2BC21, H2BC26, H2BC3, H2BC4, H2BC5, H2BC9, H3-3A, H3C1, H3C15, H4C1, H6PD, HAAO, HABP2, HABP4, HACD1,
HACD2, HACD3, HACD4, HACE1, HACL1, HACL2, HADH, HADHA, HADHB, HAGH, HAGHL, HAND1, HAND2, HAP1, HAPLN1, HAPLN3, HAPLN4, HAPSTR1, HARBI1, HARS1, HARS2, HAS2, HAS3, HASPIN, HAT1,
HAUS1, HAUS2, HAUS3, HAUS4, HAUS5, HAUS6, HAUS7, HAUS8, HAVCR2, HAX1, HBA1, HBEGF, HBM, HBP1, HBS1L, HCAR1, HCCS, HCFC1, HCFC1R1, HCFC2, HCN1, HCN3, HCRT, HDAC1, HDAC10,
HDAC11, HDAC2, HDAC3, HDAC4, HDAC5, HDAC6, HDAC7, HDAC8, HDAC9, HDDC2, HDDC3, HDGF, HDGFL2, HDGFL3, HDHD2, HDHD3, HDHD5, HDIP1, HDLBP, HDX, HEATR1, HEATR3, HEATR5A, HEATR5B, HEATR6,
HEBP1, HEBP2, HECA, HECTD1, HECTD2, HECTD3, HECTD4, HECW2, HEG1, HELB, HELLS, HELQ, HELZ, HELZ2, HEMK1, HEMK2, HERC1, HERC3, HERC4, HERC5, HERC6, HERPUD1, HERPUD2, HES1, HES2,
HES4, HES6, HES7, HESX1, HEXA, HEXB, HEXD, HEXIM1, HEXIM2, HEY1, HEY2, HEYL, HFE, HFM1, HGD, HGFAC, HGH1, HGS, HGSNAT, HHAT, HHATL, HHEX, HHIP, HIBADH, HIBCH,
HIC1, HID1, HIF1A, HIF1AN, HIF3A, HIGD1A, HIGD2A, HIGD2B, HIKESHI, HILPDA, HINFP, HINT1, HINT2, HINT3, HIP1, HIP1R, HIPK1, HIPK2, HIPK3, HIRA, HIRIP3, HIVEP1, HIVEP2, HIVEP3, HJURP,
HK1, HK2, HK3, HLA-A, HLA-B, HLA-C, HLA-DMA, HLA-DMB, HLA-F, HLCS, HLF, HLTF, HLX, HM13, HMBOX1, HMBS, HMCES, HMCN1, HMCN2, HMG20A, HMG20B, HMGA1, HMGA2, HMGB1, HMGB2,
HMGB3, HMGB4, HMGCL, HMGCLL1, HMGCR, HMGCS1, HMGN1, HMGN2, HMGN3, HMGN4, HMGN5, HMGXB3, HMGXB4, HMMR, HMOX1, HMOX2, HMSD, HMX1, HMX2, HMX3, HNF4A, HNF4G, HNRNPA0, HNRNPA1, HNRNPA2B1,
HNRNPA3, HNRNPAB, HNRNPC, HNRNPD, HNRNPDL, HNRNPF, HNRNPH1, HNRNPH2, HNRNPH3, HNRNPK, HNRNPL, HNRNPLL, HNRNPM, HNRNPR, HNRNPU, HNRNPUL1, HNRNPUL2, HNRNPUL2-BSCL2, HOATZ, HOGA1, HOMER1, HOMER2, HOMER3, HOMEZ, HOOK1,
HOOK2, HOOK3, HOPX, HORMAD2, HOXA1, HOXA10, HOXA11, HOXA13, HOXA2, HOXA3, HOXA4, HOXA5, HOXA6, HOXA7, HOXA9, HOXB13, HOXB2, HOXB3, HOXB5, HOXB6, HOXB7, HOXB8, HOXB9, HOXC10, HOXC13,
HOXC4, HOXC5, HOXC6, HOXC9, HOXD1, HOXD10, HOXD11, HOXD13, HOXD3, HOXD8, HP1BP3, HPCA, HPCAL1, HPCAL4, HPF1, HPGD, HPN, HPR, HPRT1, HPS1, HPS3, HPS4, HPS5, HPS6, HPSE,
HR, HRAS, HRCT1, HRH1, HRK, HROB, HS1BP3, HS2ST1, HS3ST1, HS3ST2, HS3ST3A1, HS3ST3B1, HS3ST4, HS3ST5, HS6ST1, HS6ST3, HSBP1, HSBP1L1, HSCB, HSD11B1L, HSD11B2, HSD17B1, HSD17B10, HSD17B11, HSD17B12,
HSD17B14, HSD17B4, HSD17B6, HSD17B7, HSD17B8, HSD3B7, HSDL1, HSDL2, HSF1, HSF2, HSF2BP, HSF4, HSP90AA1, HSP90AB1, HSP90B1, HSPA12A, HSPA13, HSPA14, HSPA1A, HSPA1B, HSPA1L, HSPA2, HSPA4, HSPA4L, HSPA5,
HSPA6, HSPA8, HSPA9, HSPB1, HSPB6, HSPB8, HSPB9, HSPBAP1, HSPBP1, HSPD1, HSPE1, HSPE1-MOB4, HSPH1, HTATIP2, HTATSF1, HTD2, HTR1B, HTR1D, HTR1E, HTR3E, HTR5A, HTR7, HTRA2, HTRA3, HTT,
HUNK, HUS1, HUWE1, HVCN1, HYAL1, HYAL2, HYAL3, HYCC1, HYCC2, HYDIN, HYI, HYKK, HYLS1, HYOU1, HYPK, IAH1, IARS1, IBA57, IBTK, ICA1, ICA1L, ICAM1, ICAM3, ICAM4, ICAM5,
ICE1, ICE2, ICMT, ID1, ID2, ID3, ID4, IDE, IDH1, IDH2, IDH3A, IDH3B, IDH3G, IDI1, IDNK, IDO1, IDS, IDUA, IER2, IER3, IER3IP1, IER5, IER5L, IFFO1, IFFO2,
IFI16, IFI27L1, IFI27L2, IFI30, IFI35, IFI6, IFIH1, IFIT1, IFIT3, IFIT5, IFITM1, IFITM10, IFITM2, IFITM3, IFNAR1, IFNAR2, IFNGR1, IFNGR2, IFNLR1, IFRD1, IFRD2, IFT122, IFT140, IFT172, IFT20,
IFT22, IFT25, IFT27, IFT38, IFT43, IFT46, IFT52, IFT54, IFT56, IFT57, IFT70A, IFT70B, IFT74, IFT80, IFT81, IFT88, IFTAP, IGBP1, IGDCC3, IGDCC4, IGF1R, IGF2, IGF2BP1, IGF2BP2, IGF2BP3,
IGF2R, IGFALS, IGFBP1, IGFBP2, IGFBP3, IGFBP4, IGFBP5, IGFBP6, IGFBP7, IGFBPL1, IGFL4, IGFLR1, IGHMBP2, IGLV7-46, IGLV9-49, IGSF1, IGSF10, IGSF11, IGSF3, IGSF5, IGSF8, IGSF9, IGSF9B, IHH, IK,
IKBIP, IKBKB, IKBKE, IKBKG, IKZF2, IKZF3, IKZF4, IKZF5, IL10RA, IL10RB, IL11, IL11RA, IL12A, IL12B, IL12RB1, IL13RA1, IL15, IL15RA, IL17C, IL17D, IL17RA, IL17RB, IL17RC, IL17RD, IL17RE,
IL18, IL18R1, IL1A, IL1R1, IL1R2, IL1RAP, IL20, IL20RA, IL23A, IL27RA, IL31RA, IL32, IL33R, IL4I1, IL4R, IL5, IL5RA, IL6, IL6R, IL6ST, IL7, IL7R, IL9R, ILDR1, ILDR2,
ILF2, ILF3, ILK, ILKAP, ILRUN, IMMP1L, IMMP2L, IMMT, IMP3, IMP4, IMPA1, IMPA2, IMPACT, IMPDH1, IMPDH2, IMPG1, INA, INAFM1, INAVA, INCA1, INCENP, INF2, ING1, ING2, ING3,
ING4, ING5, INHA, INHBA, INHBB, INHBE, INIP, INKA1, INKA2, INMT, INMT-MINDY4, INO80, INO80B, INO80B-WBP1, INO80C, INO80D, INO80E, INPP1, INPP4A, INPP4B, INPP5A, INPP5B, INPP5E, INPP5F, INPP5J,
INPP5K, INPPL1, INSIG1, INSIG2, INSM1, INSM2, INSR, INSYN1, INTS1, INTS10, INTS11, INTS12, INTS13, INTS14, INTS15, INTS2, INTS3, INTS4, INTS5, INTS6, INTS6L, INTS7, INTS8, INTS9, INTU,
INVS, IP6K1, IP6K2, IP6K3, IPCEF1, IPMK, IPO11, IPO13, IPO4, IPO5, IPO7, IPO8, IPPK, IQANK1, IQCB1, IQCC, IQCE, IQCH, IQCK, IQGAP1, IQGAP2, IQGAP3, IQSEC1, IQSEC2, IQUB,
IRAG1, IRAK1, IRAK1BP1, IRAK4, IREB2, IRF1, IRF2, IRF2BP1, IRF2BP2, IRF2BPL, IRF3, IRF4, IRF5, IRF6, IRF7, IRF8, IRF9, IRGQ, IRS1, IRS2, IRX1, IRX2, IRX2-DT, IRX3, IRX4,
IRX5, IRX6, ISCA1, ISCA2, ISCU, ISG15, ISG20, ISG20L2, ISL1, ISL2, ISLR2, ISM1, ISM2, ISOC1, ISOC2, IST1, ISY1, ISYNA1, ITCH, ITFG1, ITFG2, ITGA1, ITGA10, ITGA11, ITGA2,
ITGA2B, ITGA3, ITGA4, ITGA5, ITGA6, ITGA7, ITGA8, ITGA9, ITGAE, ITGAL, ITGAV, ITGB1, ITGB1BP1, ITGB2, ITGB3, ITGB3BP, ITGB4, ITGB5, ITGB8, ITIH1, ITIH3, ITIH5, ITK, ITLN2, ITM2A,
ITM2B, ITM2C, ITPA, ITPK1, ITPKA, ITPKB, ITPKC, ITPR1, ITPR2, ITPR3, ITPRID1, ITPRID2, ITPRIP, ITPRIPL2, ITSN1, ITSN2, IVD, IVL, IVNS1ABP, IWS1, IZUMO1, IZUMO2, IZUMO4, JADE1, JADE2,
JADE3, JAG1, JAG2, JAGN1, JAK1, JAK2, JAK3, JAKMIP1, JAKMIP2, JAM2, JAM3, JARID2, JAZF1, JCAD, JDP2, JHY, JKAMP, JMJD1C, JMJD4, JMJD6, JMJD7, JMJD8, JMY, JOSD1, JOSD2,
JPH1, JPH2, JPT1, JPT2, JRK, JRKL, JSRP1, JTB, JUN, JUNB, JUND, JUP, KALRN, KANK1, KANK2, KANK3, KANK4, KANSL1, KANSL1L, KANSL2, KANSL3, KANTR, KARS1, KAT14, KAT2A,
KAT2B, KAT5, KAT6A, KAT6B, KAT7, KAT8, KATNA1, KATNAL1, KATNAL2, KATNB1, KATNBL1, KATNIP, KAZALD1, KAZN, KBTBD2, KBTBD3, KBTBD4, KBTBD6, KBTBD7, KBTBD8, KCMF1, KCNA1, KCNA2, KCNA3, KCNA6,
KCNAB1, KCNAB2, KCNB1, KCNB2, KCNC1, KCNC2, KCNC3, KCNC4, KCND1, KCNE3, KCNE4, KCNE5, KCNF1, KCNG1, KCNG3, KCNH1, KCNH2, KCNH5, KCNH6, KCNH7, KCNH8, KCNIP1, KCNIP2, KCNIP3, KCNIP4,
KCNJ10, KCNJ11, KCNJ13, KCNJ16, KCNJ2, KCNJ4, KCNJ5, KCNJ6, KCNJ8, KCNK1, KCNK10, KCNK12, KCNK13, KCNK15, KCNK2, KCNK3, KCNK5, KCNK6, KCNMA1, KCNMB2, KCNMB4, KCNN2, KCNN3, KCNQ2, KCNQ3,
KCNQ4, KCNQ5, KCNRG, KCNS1, KCNS2, KCNS3, KCNT1, KCNT2, KCNV1, KCNV2, KCP, KCTD1, KCTD10, KCTD11, KCTD12, KCTD13, KCTD14, KCTD15, KCTD16, KCTD17, KCTD18, KCTD19, KCTD2, KCTD20, KCTD21,
KCTD3, KCTD5, KCTD6, KCTD7, KCTD8, KCTD9, KDELR1, KDELR2, KDELR3, KDF1, KDM1A, KDM1B, KDM2A, KDM2B, KDM3A, KDM3B, KDM4A, KDM4B, KDM4C, KDM4D, KDM5A, KDM5B, KDM5C, KDM6A, KDM6B,
KDM7A, KDM8, KDR, KDSR, KEAP1, KEL, KGD4, KHDC1, KHDC4, KHDRBS1, KHDRBS2, KHDRBS3, KHK, KHNYN, KHSRP, KIAA0040, KIAA0232, KIAA0319, KIAA0319L, KIAA0513, KIAA0586, KIAA0753, KIAA0825, KIAA0930, KIAA1143,
KIAA1191, KIAA1217, KIAA1328, KIAA1549, KIAA1586, KIAA1614, KIAA1671, KIAA1958, KIAA2012, KIAA2013, KICS2, KIDINS220, KIF11, KIF13A, KIF13B, KIF14, KIF15, KIF16B, KIF17, KIF18A, KIF18B, KIF19, KIF1A, KIF1B, KIF1C,
KIF20A, KIF20B, KIF21A, KIF21B, KIF22, KIF23, KIF25, KIF26A, KIF26B, KIF27, KIF2A, KIF2C, KIF3A, KIF3B, KIF4A, KIF5A, KIF5B, KIF5C, KIF6, KIF7, KIF9, KIFAP3, KIFBP, KIFC1, KIFC2,
KIFC3, KIN, KIRREL1, KIRREL3, KIT, KITLG, KIZ, KLC1, KLC2, KLC3, KLC4, KLF10, KLF11, KLF13, KLF14, KLF15, KLF16, KLF2, KLF3, KLF4, KLF6, KLF7, KLF8, KLHDC1, KLHDC10,
KLHDC2, KLHDC3, KLHDC4, KLHDC7A, KLHDC8A, KLHDC8B, KLHDC9, KLHL11, KLHL12, KLHL13, KLHL14, KLHL17, KLHL18, KLHL2, KLHL20, KLHL21, KLHL22, KLHL23, KLHL24, KLHL25, KLHL26, KLHL27, KLHL28, KLHL29, KLHL3,
KLHL32, KLHL33, KLHL35, KLHL36, KLHL38, KLHL4, KLHL41, KLHL42, KLHL5, KLHL6, KLHL7, KLHL8, KLHL9, KLK10, KLK11, KLK6, KLK8, KLKB1, KLLN, KLRG1, KLRG2, KLRK1, KMT2A, KMT2B, KMT2C,
KMT2D, KMT2E, KMT5A, KMT5B, KMT5C, KNDC1, KNL1, KNOP1, KNSTRN, KNTC1, KPNA1, KPNA2, KPNA3, KPNA4, KPNA5, KPNA6, KPNB1, KPTN, KRABD2, KRABD3, KRABD4, KRABD5, KRAS, KRCC1, KREMEN2,
KRI1, KRIT1, KRR1, KRT10, KRT10-AS1, KRT13, KRT15, KRT18, KRT19, KRT222, KRT23, KRT3, KRT4, KRT5, KRT7, KRT72, KRT8, KRT80, KRT86, KRTAP10-12, KRTAP10-5, KRTAP12-3, KRTAP13-3, KRTAP3-1, KRTAP5-7,
KRTCAP2, KRTCAP3, KSR1, KSR2, KTI12, KTN1, KXD1, KY, KYAT1, KYAT3, L1TD1, L2HGDH, L3HYPDH, L3MBTL1, L3MBTL2, L3MBTL3, L3MBTL4, LACC1, LACTB, LACTB2, LAD1, LAGE3, LAMA1, LAMA2, LAMA3,
LAMA4, LAMA5, LAMB1, LAMB2, LAMB3, LAMC1, LAMC2, LAMC3, LAMP1, LAMP2, LAMP3, LAMTOR1, LAMTOR2, LAMTOR3, LAMTOR4, LAMTOR5, LANCL1, LANCL2, LAP3, LAPTM4A, LAPTM4B, LARGE1, LARGE2, LARP1, LARP1B,
LARP4, LARP4B, LARP6, LARP7, LARS1, LARS2, LAS1L, LASP1, LATS1, LATS2, LAYN, LBH, LBHD1, LBR, LBX1, LBX2, LCA5, LCA5L, LCK, LCLAT1, LCMT1, LCMT2, LCN8, LCOR, LCORL,
LCP1, LCT, LDAF1, LDAH, LDB1, LDHA, LDHB, LDHC, LDHD, LDLR, LDLRAD3, LDLRAD4, LDLRAP1, LDOC1, LEF1, LEFTY1, LEFTY2, LEKR1, LEMD1, LEMD2, LEMD3, LENG1, LENG8, LEO1, LEPR,
LEPROT, LEPROTL1, LETM1, LETM2, LETMD1, LFNG, LGALS1, LGALS12, LGALS3, LGALS3BP, LGALS4, LGALS7, LGALS8, LGALSL, LGI1, LGI2, LGI3, LGI4, LGMN, LGR4, LGR5, LGR6, LHFPL2, LHFPL4, LHFPL5,
LHFPL6, LHPP, LHX1, LHX2, LHX3, LHX4, LHX5, LHX6, LHX8, LHX9, LIAS, LIAT1, LIF, LIFR, LIG1, LIG3, LIG4, LILRB3, LIMA1, LIMCH1, LIMD1, LIMD2, LIMK1, LIMK2, LIMS1,
LIMS2, LIN28A, LIN28B, LIN37, LIN52, LIN54, LIN7A, LIN7B, LIN7C, LIN9, LINC02961, LINGO1, LINS1, LIPA, LIPC, LIPE, LIPG, LIPH, LIPT1, LIPT2, LITAF, LIX1, LIX1L, LLGL1, LLGL2,
LLPH, LMAN1, LMAN1L, LMAN2, LMAN2L, LMBR1, LMBR1L, LMBRD1, LMBRD2, LMCD1, LMF1, LMF2, LMLN, LMNA, LMNB1, LMNB2, LMNTD1, LMNTD2, LMO1, LMO2, LMO3, LMO4, LMO7, LMOD1, LMTK2,
LMTK3, LMX1A, LMX1B, LNP1, LNPEP, LNPK, LNX1, LNX2, LOC102724159, LOC441493, LOC645967, LOC730098, LONP1, LONP2, LONRF1, LONRF3, LOX, LOXL1, LOXL2, LOXL3, LPAR1, LPAR2, LPAR3, LPAR6, LPCAT1,
LPCAT2, LPCAT3, LPCAT4, LPGAT1, LPIN1, LPIN2, LPIN3, LPP, LPXN, LRAT, LRATD1, LRATD2, LRBA, LRCH1, LRCH3, LRCH4, LRFN3, LRFN4, LRFN5, LRGUK, LRIF1, LRIG1, LRIG2, LRIG3, LRIT3,
LRMDA, LRP1, LRP10, LRP11, LRP12, LRP1B, LRP2, LRP2BP, LRP3, LRP4, LRP5L, LRP6, LRP8, LRPAP1, LRPPRC, LRR1, LRRC1, LRRC10B, LRRC14, LRRC15, LRRC2, LRRC20, LRRC23, LRRC24, LRRC26,
LRRC27, LRRC28, LRRC31, LRRC34, LRRC36, LRRC37A3, LRRC37B, LRRC38, LRRC3B, LRRC4, LRRC40, LRRC41, LRRC42, LRRC45, LRRC46, LRRC47, LRRC49, LRRC4C, LRRC57, LRRC58, LRRC59, LRRC61, LRRC63, LRRC7, LRRC71,
LRRC73, LRRC74B, LRRC75A, LRRC75B, LRRC8A, LRRC8B, LRRC8C, LRRC8D, LRRC8E, LRRC9, LRRCC1, LRRD1, LRRFIP1, LRRFIP2, LRRIQ1, LRRIQ3, LRRK1, LRRK2, LRRN1, LRRN2, LRRN3, LRRN4, LRRTM1, LRRTM3, LRRTM4,
LRSAM1, LRTM1, LRTM2, LRTOMT, LRWD1, LSG1, LSM1, LSM10, LSM11, LSM12, LSM14A, LSM14B, LSM2, LSM3, LSM4, LSM5, LSM6, LSM7, LSM8, LSP1, LSR, LSS, LTA4H, LTAP1, LTBP1,
LTBP2, LTBP3, LTBP4, LTBR, LTF, LTK, LTN1, LTO1, LTV1, LUC7L, LUC7L2, LUC7L3, LURAP1, LURAP1L, LUZP1, LUZP2, LXN, LY6E, LY6G5C, LY6G6D, LY6G6E, LY6K, LY75, LYAR, LYL1,
LYN, LYNX1, LYPD1, LYPD3, LYPD4, LYPD5, LYPD6, LYPD6B, LYPLA1, LYPLA2, LYPLAL1, LYRM1, LYRM2, LYRM4, LYRM7, LYRM9, LYSET, LYSMD1, LYSMD2, LYSMD3, LYSMD4, LYST, LZIC, LZTFL1, LZTR1,
LZTS1, LZTS2, LZTS3, M1AP, M6PR, MAB21L3, MACC1, MACF1, MACIR, MACO1, MACROD1, MACROD2, MACROH2A1, MACROH2A2, MAD1L1, MAD2L1, MAD2L1BP, MAD2L2, MADCAM1, MADD, MAEA, MAEL, MAF, MAF1, MAFA,
MAFB, MAFF, MAFG, MAFK, MAG, MAGED1, MAGED2, MAGEE1, MAGEF1, MAGEH1, MAGI1, MAGI2, MAGI3, MAGIX, MAGOH, MAGOHB, MAGT1, MAIP1, MAJIN, MAK, MAK16, MAL2, MALRD1, MALSU1, MALT1,
MAMDC2, MAML1, MAML2, MAML3, MAMLD1, MAMSTR, MAN1A1, MAN1A2, MAN1B1, MAN1C1, MAN2A1, MAN2A2, MAN2B1, MAN2B2, MAN2C1, MANBA, MANBAL, MANEA, MANEAL, MANF, MANSC1, MANSC4, MAOA, MAP1A, MAP1B,
MAP1LC3B, MAP1LC3B2, MAP1S, MAP2, MAP2K1, MAP2K2, MAP2K3, MAP2K4, MAP2K5, MAP2K6, MAP2K7, MAP3K1, MAP3K10, MAP3K11, MAP3K12, MAP3K13, MAP3K14, MAP3K15, MAP3K2, MAP3K20, MAP3K21, MAP3K3, MAP3K4, MAP3K5, MAP3K6,
MAP3K7, MAP3K7CL, MAP3K8, MAP3K9, MAP4, MAP4K1, MAP4K2, MAP4K3, MAP4K4, MAP4K5, MAP6D1, MAP7, MAP7D1, MAP7D3, MAP9, MAPDA, MAPK1, MAPK10, MAPK11, MAPK12, MAPK13, MAPK14, MAPK15, MAPK1IP1L, MAPK3,
MAPK4, MAPK6, MAPK7, MAPK8, MAPK8IP1, MAPK8IP2, MAPK8IP3, MAPK9, MAPKAP1, MAPKAPK2, MAPKAPK3, MAPKAPK5, MAPKBP1, MAPRE1, MAPRE2, MAPRE3, MAPT, MARCHF1, MARCHF10, MARCHF11, MARCHF2, MARCHF3, MARCHF4, MARCHF5, MARCHF6,
MARCHF7, MARCHF8, MARCHF9, MARCKS, MARCKSL1, MARCOL, MARF1, MARK1, MARK2, MARK3, MARK4, MARS1, MARS2, MARVELD1, MARVELD2, MARVELD3, MAS1, MASP2, MAST1, MAST2, MAST3, MAST4, MASTL, MAT2A, MAT2B,
MATCAP1, MATCAP2, MATK, MATN1, MATN2, MATN3, MATN4, MATR3, MAU2, MAVS, MAX, MAZ, MB, MB21D2, MBD1, MBD2, MBD3, MBD3L1, MBD4, MBD5, MBD6, MBIP, MBLAC1, MBLAC2, MBNL1,
MBNL2, MBNL3, MBOAT1, MBOAT2, MBOAT7, MBP, MBTD1, MBTPS1, MBTPS2, MCAM, MCAT, MCC, MCCC1, MCCC2, MCEE, MCF2, MCF2L, MCF2L2, MCFD2, MCIDAS, MCL1, MCM10, MCM2, MCM3, MCM3AP,
MCM4, MCM5, MCM6, MCM7, MCM8, MCM9, MCMBP, MCMDC2, MCOLN1, MCOLN2, MCOLN3, MCPH1, MCRIP1, MCRIP2, MCRS1, MCTP1, MCTP2, MCTS1, MCU, MCUB, MCUR1, MDC1, MDFI, MDFIC, MDGA1,
MDGA2, MDH1, MDH1B, MDH2, MDK, MDM2, MDM4, MDN1, MDP1, MDS2, ME1, ME2, ME3, MEA1, MEAF6, MEAK7, MECOM, MECP2, MECR, MED1, MED10, MED11, MED12, MED12L, MED13,
MED13L, MED14, MED15, MED16, MED17, MED18, MED19, MED20, MED21, MED22, MED23, MED24, MED25, MED26, MED27, MED28, MED29, MED30, MED31, MED4, MED6, MED7, MED8, MED9, MEF2A,
MEF2B, MEF2C, MEF2D, MEGF10, MEGF11, MEGF6, MEGF8, MEGF9, MEI1, MEIG1, MEIOB, MEIOC, MEIS1, MEIS2, MEIS3, MELK, MELTF, MEMO1, MEN1, MEOX1, MEPCE, MERTK, MESD, MESP1, MESP2,
MEST, MET, METAP1, METAP1D, METAP2, METRN, METRNL, METTL1, METTL13, METTL14, METTL15, METTL16, METTL17, METTL18, METTL21A, METTL22, METTL23, METTL24, METTL25, METTL25B, METTL26, METTL27, METTL2A, METTL2B, METTL3,
METTL4, METTL5, METTL6, METTL8, METTL9, MEX3A, MEX3B, MEX3C, MEX3D, MFAP1, MFAP3, MFAP3L, MFAP4, MFF, MFGE8, MFHAS1, MFN1, MFN2, MFNG, MFSD1, MFSD11, MFSD12, MFSD2A, MFSD2B, MFSD6,
MFSD8, MGA, MGAT1, MGAT2, MGAT3, MGAT4A, MGAT4B, MGAT4C, MGAT5, MGAT5B, MGLL, MGME1, MGMT, MGP, MGRN1, MGST1, MGST2, MGST3, MIA2, MIA3, MIB1, MIB2, MICAL1, MICAL2, MICAL3,
MICALL1, MICALL2, MICB, MICOS10, MICOS10-NBL1, MICOS13, MICU1, MICU2, MICU3, MID1, MID1IP1, MID2, MIDEAS, MIDN, MIEF1, MIEF2, MIEN1, MIER1, MIER2, MIER3, MIF, MIF4GD, MIGA1, MIGA2, MIIP,
MIMS1, MIMS2, MINAR1, MINDY1, MINDY2, MINDY3, MINDY4, MINK1, MINPP1, MIOS, MIOX, MIP, MIPEP, MIPOL1, MIR1915HG, MIR9-1HG, MIS12, MIS18A, MIS18BP1, MISFA, MISO1, MISP, MISP3, MITD1, MITF,
MIX23, MIXL1, MKI67, MKKS, MKLN1, MKNK1, MKNK2, MKRN1, MKRN2, MKRN2OS, MKRN3, MKS1, MKX, MLC1, MLEC, MLF1, MLF2, MLH1, MLH3, MLKL, MLLT1, MLLT10, MLLT11, MLLT3, MLLT6,
MLNR, MLPH, MLST8, MLX, MLXIP, MLXIPL, MLYCD, MMAB, MMACHC, MMADHC, MMD, MME, MMEL1, MMP10, MMP11, MMP14, MMP15, MMP16, MMP2, MMP24OS, MMP25, MMP26, MMP28, MMP9, MMRN2,
MMS19, MMS22L, MMUT, MN1, MNAT1, MND1, MNMIP1, MNS1, MNT, MNX1, MOAP1, MOB1A, MOB1B, MOB3A, MOB3B, MOB3C, MOB4, MOCOS, MOCS1, MOCS2, MOCS3, MOGAT1, MOGAT3, MOGS, MOK,
MON1A, MON1B, MON2, MORC2, MORC3, MORC4, MORF4L1, MORF4L2, MORN1, MORN2, MORN3, MORN4, MORN5, MOSMO, MOSPD1, MOSPD2, MOSPD3, MOV10, MOV10L1, MOXD1, MPC1, MPC2, MPDU1, MPDZ, MPG,
MPHOSPH10, MPHOSPH6, MPHOSPH8, MPHOSPH9, MPI, MPLKIP, MPND, MPP1, MPP2, MPP3, MPP4, MPPE1, MPPED2, MPRIP, MPST, MPV17, MPV17L, MPV17L2, MPZ, MPZL1, MPZL2, MPZL3, MR1, MRAS, MRC2,
MRE11, MREG, MRFAP1, MRFAP1L1, MRGBP, MRI1, MRM1, MRM2, MRM3, MRNIP, MRO, MROH1, MROH5, MROH6, MROH7, MROH8, MRPL1, MRPL10, MRPL11, MRPL12, MRPL13, MRPL14, MRPL15, MRPL16, MRPL17,
MRPL18, MRPL19, MRPL2, MRPL20, MRPL21, MRPL22, MRPL24, MRPL27, MRPL28, MRPL3, MRPL30, MRPL32, MRPL33, MRPL34, MRPL35, MRPL36, MRPL37, MRPL38, MRPL39, MRPL4, MRPL40, MRPL41, MRPL42, MRPL43, MRPL44,
MRPL45, MRPL46, MRPL47, MRPL48, MRPL49, MRPL50, MRPL51, MRPL52, MRPL53, MRPL54, MRPL55, MRPL57, MRPL58, MRPL9, MRPS10, MRPS11, MRPS12, MRPS14, MRPS15, MRPS16, MRPS17, MRPS18A, MRPS18B, MRPS18C, MRPS2,
MRPS21, MRPS22, MRPS23, MRPS24, MRPS25, MRPS26, MRPS27, MRPS28, MRPS30, MRPS31, MRPS33, MRPS34, MRPS35, MRPS5, MRPS6, MRPS7, MRPS9, MRRF, MRS2, MRTFA, MRTFB, MRTO4, MS4A13, MS4A3, MS4A8
